C1orf216
Homo sapiens, Harmonizome dataset Pathway Commons Protein-Protein Interactions

chromosome 1 open reading frame 216.  (NCBI Entrez Gene Database, 127703)

Link: http://www.ncbi.nlm.nih.gov/gene/127703
Set type: interacting protein
Association: protein-protein associations from low-throughput or high-throughput protein-protein interaction data
Measurement: association by data aggregation

Genes (7):
USHBP1, CEP170P1, PSMC6, ZDHHC17, MTUS2, KRT15, TPM3
